# Russell-Silver Syndrome

Organism: Homo sapiens
Source: Harmonizome dataset DisGeNET Gene-Disease Associations
Set type: disease
Association: gene-disease associations curated from genetic association studies
Measurement: genetic association by data aggregation from genome-wide association and other genetic association studies

Genes (98):
- AIF1 (allograft inflammatory factor 1)
- AIFM1 (apoptosis inducing factor mitochondria associated 1)
- AMT (aminomethyltransferase)
- ANXA1 (annexin A1)
- ARX (aristaless related homeobox)
- ATR (ATR checkpoint kinase)
- BAAT (bile acid-CoA:amino acid N-acyltransferase)
- BSCL2 (BSCL2 lipid droplet biogenesis associated, seipin)
- CCDC22 (CCC complex scaffolding subunit CCDC22)
- CDKN1C (cyclin dependent kinase inhibitor 1C)
- CEP63 (centrosomal protein 63)
- CHRM3 (cholinergic receptor muscarinic 3)
- COL1A1 (collagen type I alpha 1 chain)
- COPG2 (coat protein complex I subunit gamma 2)
- CPA4 (carboxypeptidase A4)
- CPAP (centrosome assembly and centriole elongation protein)
- CSH1 (chorionic somatomammotropin hormone 1)
- CTCF (CCCTC-binding factor)
- CTCFL (CCCTC-binding factor like)
- DDC (dopa decarboxylase)
- DES (desmin)
- DLG3 (discs large MAGUK scaffold protein 3)
- EGF (epidermal growth factor)
- EGFR (epidermal growth factor receptor)
- FGFR3 (fibroblast growth factor receptor 3)
- FOLR1 (folate receptor alpha)
- FOXP2 (forkhead box P2)
- GARS1 (glycyl-tRNA synthetase 1)
- GART (phosphoribosylglycinamide formyltransferase, phosphoribosylglycinamide synthetase, phosphoribosylaminoimidazole synthetase)
- GCSH (glycine cleavage system protein H)
- GDNF (glial cell derived neurotrophic factor)
- GFAP (glial fibrillary acidic protein)
- GH1 (growth hormone 1)
- GH2 (growth hormone 2)
- GHR (growth hormone receptor)
- GLDC (glycine decarboxylase)
- GNAS (GNAS complex locus)
- GPI (glucose-6-phosphate isomerase)
- GRB10 (growth factor receptor bound protein 10)
- HIC1 (HIC ZBTB transcriptional repressor 1)
- HMGA2 (high mobility group AT-hook 2)
- HOXA4 (homeobox A4)
- HSPB1 (heat shock protein family B (small) member 1)
- HSPB8 (heat shock protein family B (small) member 8)
- IGF1 (insulin like growth factor 1)
- IGF1R (insulin like growth factor 1 receptor)
- IGF2 (insulin like growth factor 2)
- IGFBP1 (insulin like growth factor binding protein 1)
- IGFBP3 (insulin like growth factor binding protein 3)
- INS-IGF2 (INS-IGF2 readthrough)
- KCNE1 (potassium voltage-gated channel subfamily E regulatory subunit 1)
- KCNIP1 (potassium voltage-gated channel interacting protein 1)
- KCNQ1 (potassium voltage-gated channel subfamily Q member 1)
- KIF1B (kinesin family member 1B)
- KPNA2 (karyopherin subunit alpha 2)
- KRAS (KRas proto-oncogene, GTPase)
- LZTR1 (leucine zipper like post translational regulator 1)
- MAD2L1BP (MAD2L1 binding protein)
- MBD3 (methyl-CpG binding domain protein 3)
- MECP2 (methyl-CpG binding protein 2)
- MEST (mesoderm specific transcript)
- NEUROD1 (neuronal differentiation 1)
- NFE2L2 (NFE2 like bZIP transcription factor 2)
- NR3C1 (nuclear receptor subfamily 3 group C member 1)
- NSD1 (nuclear receptor binding SET domain protein 1)
- OBSL1 (obscurin like cytoskeletal adaptor 1)
- OSBPL5 (oxysterol binding protein like 5)
- PCNA (proliferating cell nuclear antigen)
- PDGFRB (platelet derived growth factor receptor beta)
- PEG10 (paternally expressed 10)
- PGR (progesterone receptor)
- PHLDA2 (pleckstrin homology like domain family A member 2)
- PIK3CA (phosphatidylinositol-4,5-bisphosphate 3-kinase catalytic subunit alpha)
- PIK3CB (phosphatidylinositol-4,5-bisphosphate 3-kinase catalytic subunit beta)
- PIK3CD (phosphatidylinositol-4,5-bisphosphate 3-kinase catalytic subunit delta)
- PIK3CG (phosphatidylinositol-4,5-bisphosphate 3-kinase catalytic subunit gamma)
- PLAG1 (PLAG1 zinc finger)
- PLAGL1 (PLAG1 like zinc finger 1)
- PTCH1 (patched 1)
- PTPN11 (protein tyrosine phosphatase non-receptor type 11)
- RAF1 (Raf-1 proto-oncogene, serine/threonine kinase)
- RASGRF1 (Ras protein specific guanine nucleotide releasing factor 1)
- RCAN1 (regulator of calcineurin 1)
- RIT1 (Ras like without CAAX 1)
- SGCE (sarcoglycan epsilon)
- SMS (spermine synthase)
- SOS1 (SOS Ras/Rac guanine nucleotide exchange factor 1)
- SPAST (spastin)
- SRF (serum response factor)
- STMN1 (stathmin 1)
- TGM1 (transglutaminase 1)
- TLR3 (toll like receptor 3)
- TSPO (translocator protein)
- UROD (uroporphyrinogen decarboxylase)
- WASHC5 (WASH complex subunit 5)
- WDR20 (WD repeat domain 20)
- ZACN (zinc activated ion channel)
- ZFP57 (ZFP57 zinc finger protein)

Link: https://www.disgenet.org/browser/0/1/0/C0175693
